Organism: Homo sapiens
Source: GTRD 20.06 (part 4 of 9)
Method: at least one ChIP-seq meta-cluster of the factor in the promoter, -1000 to +100 bp from the transcription start site

Bound genes, continued:
ENSG00000267552, LOC124900217, DOCK7, SUCO, ENSG00000228737, ENSG00000231715, GBA1LP, PITX2, EGLN2, ENSG00000235665, SH2B2, CELA2B, RN7SL261P, RNU4ATAC11P, ENSG00000259632, MRPS18A, CNTNAP1, HNRNPH1, A1BG-AS1, TOR1AIP1, AC016027.3, AC005332.6, KRTAP4-11, KLF3, MIR4522,
GLYATL1, MROH1, ZKSCAN5, ENSG00000259285, FBLN5, ENSG00000272677, AP000785.1, AC009053.2, WNT10A, RPRD1A, RAP2B, CHD8, TRAPPC3L, TTLL11, AL354956.1, TCAM1P, KRT37, DMTN, ENSG00000225053, HBA1, CFAP161, ZNF511-PRAP1, KREMEN2, RBM43, NLK,
INTS7, ENSG00000282199, ARIH2OS, ENSG00000213344, PIP4K2C, GAU1, AC144831.1, TUBA4A, NPTN, CAMK2D, AKAP1, SCARNA13, MEF2A, ENSG00000236894, APCDD1, LONRF2, SLN, GCC2-AS1, THADA, PHF21B, ENSG00000259054, ENSG00000225746, ATP6V1G2, DPF1, ENSG00000232912,
ENSG00000250667, ZFYVE27, LIN9, PTGES3L, CDK5RAP2, NOP9, ESYT3, SEMA4F, MIR124-2, ENSG00000225745, LINC01766, AC092068.1, CEP112, RTRAF, ENSG00000226472, LHFPL3, ENSG00000283198, AC008280.3, ENSG00000280221, AL157813.1, LOC105371335, NUP188, AL158206.1, ZBED8L, EIF3J-DT,
TAF13, RN7SKP186, GCM1, CHCHD7, RPL26P4, GTF2H4, ENSG00000250496, AC108067.1, ENSG00000250984, ENSG00000232739, TTF1, DNAJC27-AS1, HEPH, ARHGEF11, ENSG00000215199, STIM1-AS1, ENSG00000283577, IFT27, CHUK, ENSG00000267581, DEUP1, PRDM16, ENSG00000257808, MIR4728, PPFIBP2,
AL499627.2, IDUA, SCAMP1, TGFB1I1, UBE4A, RAB11B, ZNF569, SNORD28, CEP41, CLEC2L, SERPINB1, TERLR1, TUBGCP4, FAM151B-DT, OTULIN, AC003986.3, ZBTB7C, LOC105370792, ZBTB10, LRRC27, ENSG00000254275, ENSG00000271414, ENSG00000272273, NUSAP1, Z98752.4,
CR2, GATA6-AS1, KRTCAP3, FLJ38576, EPB41L5, SLC35E4, AC007493.2, ULK4, BLCAP, RN7SL329P, RPAP1, CASZ1, COL25A1, ENTPD2, ELL3, LOC105375303, ENSG00000273586, KCNQ1OT1, FBLN2, LRP2, LY6K, MAP6, CPEB3, MZT1, FAM86B1,
RNF216, QKI, TMEM254, CEP295, EXD2, RN7SL362P, AUP1, CYB5R2, ENSG00000279813, ENSG00000247735, ARL6IP5, NDUFAF1, ENSG00000257433, IRGQ, AC009108.3, TUBA1C, VIRMA-DT, SON, XPO5, RPGR, HMBS, ELP3, DUSP9, NEU3, AC108002.1,
SEPTIN7P6, KIR3DP1, OLR1, NDUFV2-AS1, ENSG00000213137, GCLC, TMBIM6, ELOVL4, RLIM, ENSG00000249766, ASPNAT, ADAMTS4, IGLV1-40, ENSG00000232894, MACF1, FDPS, HAUS1, PCBP1, AL049833.2, ENSG00000261423, NEK6, AFAP1, ATR, ING2, DRC7,
ETNK1-DT, RBBP7, CRYGN, DHCR7-DT, HIST1H3B, ENSG00000213770, AL590440.1, DYNLRB1, CALD1, ENSG00000278180, HTATSF1, HP1BP3, SPCS2, TLE1, PTK7, TDP1, GGCTP1, HS3ST2, RF02164, SCN8A, CDK12, DGUOK-AS1, GTF2A2, TRPC4, ENSG00000258996,
ENSG00000251151, HDHD3, TSSK2, PLEKHM1, NDUFV3, EXOSC10, RYR1, KISS1R, MAP3K4, KCTD11, PTPDC1, AC034114.2, HEBP2, ENSG00000269961, TSC1, AL161668.1, LPAR3, ENSG00000274541, AK6, ALOX5, LOC100420765, LOC105369306, AL450468.2, DGCR6L, MATN2,
SHLD1, ENSG00000263096, VWA8, OSER1, ERGIC3, AGER, TTC36-AS1, NQO1, KXD1, FRMD6, ZC3H15, TRIM66, TMEM128, RALGDS, PRECSIT, TICAM1, GATA4, DNAJC3-DT, PLSCR4, PHEX, LGI3, FEV, CHURC1, LINC01381, RAD21-AS1,
ENSG00000234595, VAX2, IGHVII-33-1, ENSG00000232296, ANKRD26, TRIM24, ENSG00000279536, SMPDL3A, ENSG00000241532, MPG, CHAF1B, PRPF38A, LOC124904917, HSD17B11, F11R, CNBD2, ENSG00000217331, CACNB4, SLC4A2, CREM, ENSG00000253794, MRPL57, INSR, RPL39L, LINC02851,
DICER1, ZBED8, NFE2L1-DT, LOC105373888, AC005912.2, CD59, ARF3, TMEM144, LOC101928053, TIPARP, GCC2, TMSB4XP4, RIPPLY2, LINC00665, ENSG00000250573, SH3BGRL3, MT-TW, P4HA3-AS1, ANKZF1, LOC124903670, B3GALT6, PTK2B, COMMD7, LRRC26, FAM120AOS,
AC099684.3, INPP5A, ENSG00000272277, ENSG00000250071, HYDIN, GABARAP, LOC105375556, FAM240B, PDCD10, EHD2, TGFBI, AC008750.4, MIR6090, ENSG00000249489, TCF12, MYO3B-AS1, GPR21, PUS1, TRAJ47, MAP7-AS1, ZNF746, CFAP96, ENSG00000258285, ENSG00000258666, AC051619.8,
NAA35, ENSG00000236318, CEP15, RPL7AP37, EPS15, NUDCD3, TMEM221, LINC02249, IFTAP, PPP2R1A, HORMAD2, NBDY, DPH5-DT, MIR1244-3, ENSG00000263366, LIX1, FAM3D-AS1, ENSG00000230104, CHRM2, GADL1, SEMA4A, LINC02893, PSMD4, IQUB, FBN2,
IKZF2, AC079336.1, TBC1D19, ZNF691, AC002511.1, HJV, THBS3, PAX2, ENSG00000278962, MIR1913, LINC00473, PHOX2A, SLC4A1, MIR3188, ENSG00000251537, BCAS1, TYW3, ACOXL, TSPAN5, AC108868.1, PKNOX1, YME1L1, AC099541.1, AC068831.6, NECTIN3,
CTNND1, NACA, INTS4, AC006116.9, ENSG00000283316, IMPA1, AC108482.1, LMAN2, EBF1, AC015726.2, TMEM154, AL158211.1, ENSG00000228801, TBXAS1, LOC780529, AC097103.1, LOC105372165, ENSG00000260093, RN7SKP261, RPS3AP16, INTS9, PCSK6, LINC01549, ENSG00000213724, ZUP1,
UMAD1, NRXN3, RNU4-22P, ARHGEF7, GP6, TNKS2-DT, WNT6, CEP350, ENSG00000185960, HOXC12, ADAM1B, MED1, TMEM216, LSM7, NIPA1, AC115989.1, AL031772.1, NDUFB10, EXO1, RPS10P3, MIR6735, TM4SF19, ENSG00000236969, KIAA1328, AKNAD1,
PSMB1, ICAM4-AS1, NEK4, LINC01260, GGCX, FNTB, FIBP, PSMG4, GPAM, AL049780.2, MIR5692A2, ENSG00000196096, SLC3A2, SLC25A6P4, HECTD1, CPNE1, FLVCR2, HBAP1, PPT2-EGFL8, ENSG00000228108, LYRM1, TAOK2, SLC25A20, BSPRY, LINC-PINT,
CXCR4, RNU1-19P, IL15RA, LOC105372988, CDKN1C, CYP2U1-AS1, STAT6, FAT3, HMG20B, ENSG00000243023, TJP2, RNA5S17, MTND5P11, TRIM43CP, PVALEF, RPS4X, TKTL1, MAPKAP1, AC000035.1, CYB5B, CACNG2, DSG1-AS1, TCF19, ENSG00000278077, ABCB10,
PRTG, MIR5688, RPS4Y1, ENSG00000280186, RPL26, ETV5, ITGA7, ZNF740, DHCR7, ENSG00000248349, RETREG1, ENSG00000253553, SAT1-DT, MTHFR, BCDIN3D, AL357936.1, HOTAIRM1, WASH3P, ENSG00000259316, RNA5SP171, ENOPH1, MTCL2, USP54, ARL6, HTR3E,
CDC26, MAPK10, ENSG00000256950, STMN3, MIR548AK, LINC01133, CPEB1, RAC1P7, KIAA1217, PDE4C, AC006357.1, AC004522.3, MIR570, ENSG00000215790, AC006974.1, ENSG00000280916, MED15, ZFYVE16, YTHDF2, MSH5, TERF1, MCEE, RPL21P10, FSCN2, ZDHHC6,
AC018558.2, SLC16A4, TNNC2, ENSG00000256594, PPP2R1B, PET117, NR1I2, SLF1, PROK1, TMEM123-DT, ENSG00000250535, NXPE3, WDR7, KCNN1, AC068790.2, RUNDC3B, LDHD, SSRP1, CDC5L, ZFYVE26, ITGAV, MIR4488, SLC35F4, LOC101927089, WDR45B,
MROH2A, AC137834.2, CALN1, RREB1, LOC100507053, AC025262.1, RPL24P8, LIN28B-AS1, UMODL1, SOCS7, SF1, ENSG00000261067, NBPF17P, UBE2L6, NDUFAF7, DPY19L2P3, MAP3K7CL, RN7SKP192, AC068418.1, SYNE1, NKAIN2, UTRN, TMCO6, TUBA8, ZFP69,
GLRA1, RPL39, C12orf76, APOLD1, ENSG00000137843, ENSG00000279586, ENSG00000216710, HSD17B3, ENSG00000205266, TTI2, ZMYM5, FLYWCH1P1, ENSG00000280132, ZNF214, EIF2B4, DESI2, RNFT1-DT, ACOX2, ATP6V1G1, NEK2-DT, CILP, FLT1, EIF3F, ENSG00000278621, SLC25A10,
LOC101926907, ITGA9, VN1R12P, TRAF2, TRAM1, ENSG00000223873, ENSG00000236153, AL591623.1, ENSG00000236822, MIR4458HG, GLIPR1L2, DENND3-AS1, DHPS, LPL, HACE1, KRT18P58, DNAJB2, COMMD6, TRIM35, LDLRAD3, GATAD2A, ENSG00000279737, ENSG00000213904, EIF4BP3, LINC02391,
AL158835.2, RNA5SP434, HSPBAP1, ZNF146, PRSS21, FCRL3, TTC14, MTF2, RN7SL731P, USP24, SUGCT, NFKBIE, ENSG00000267116, ZNF266, MIR548XHG, ENSG00000255397, ENSG00000279480, PLXND1, CEP131, FBXO24, RPL27P1, ENSG00000232725, NOP14, RN7SL452P, STRIP2,
DOCK4, PAXBP1-AS1, PHAF1, ANO3, CYP4F12, PNP, ST3GAL1, SNORD55, TEX19, SIRT2, FAM219A, NAA10, AC087477.3, CHI3L1, AL133304.3, COMMD4, DDX18, DYRK3, ATP5PDP1, VDAC1P13, YARS1, SAMD4A, SNHG17, NAALADL2, ZSCAN12,
FAM47E, HTT-AS, KCNMB2, ABHD15, PAH, RSBN1L, FAS, GOLGA5, AC009133.2, SMARCA2, VCF1, LDAH, COL9A1, LPO, PCMTD1, PPM1F, CD34, UFD1-AS1, SNTB1, TCF15, KDF1, MT-RNR2, TRPV2, MIGA2, ENSG00000272657,
OLIG2, ENSG00000271362, FAM76B, ENSG00000238048, ENSG00000234107, NKX2-2, AL513321.2, RPL13P2, DTWD1, STT3A-AS1, PDCD4, ENSG00000253438, AC073487.1, ENSG00000259464, LINC02909, AGAP2, NSD2, LAMB1, FTSJ3, SLA2, ENSG00000264300, NT5DC1, NDUFAB1, AC122719.2, FLJ46284,
LINC01726, PLEKHM3, MIR4435-2HG, MAGEB4, IL40, GLS, IRS1, NSMAF, TRIM6-TRIM34, ARFGEF1-DT, ANKLE1, RHOQ, ENSG00000227755, NSUN6, AC108676.1, SPICE1, ENSG00000213433, OTX1, ENSG00000281182, E2F4, SDK2, ELOC, RHCE, ADRA2B, NDST1,
SMPDL3B, RHOXF1P1, DSCAM, MAD2L2, PKP1, GPX4, LURAP1, ELP5, ENSG00000232202, FOXP4, SCIN, IRF4, RNU6-1303P, ISCA2, ZSCAN29, RPS24P6, SSH3, AL138831.1, POLG-DT, RNF207, FBXW11, WNT9A, IMP4, TMCC2, BISPR,
MYCBPAP, LIFR, AL121992.2, CFAP20, ENSG00000229539, CARD8-AS1, LINC02971, HPS5, PPP5C, NDUFAF3, DOC2B, DPM1, RCC1L, RNU6-588P, UBQLN2, TMEM147, MDH1, ENSG00000233098, ZNF155, PYGB, GZF1, NR5A2, HILPDA, AP001267.1, AC008555.1,
ENSG00000263212, ANKRD36C, SNUPN, TYK2, NLE1, EFL1P2, PAEPP1, RCOR1, ASCC1, LOC100128939, PLBD1-AS1, MOB1B, H4C16, ENO4, ENSG00000279397, ENSG00000229970, FCHO2, EDEM1, HECW2-AS1, ELMO2, MIR378E, TRIM59-IFT80, PSMD12, BTN2A2, HM13,
LOC124900501, NFIC, SNRNP25, RNU6-911P, PIGS, LMNB1-DT, CREB3L1, AC016027.2, ZNF536, ESX1, ENSG00000258253, INKA2, ENSG00000248159, ENSG00000279048, SLC9A1, CKM, LOC100506274, H2ACP1, NUP210L, SNORA74B, ENSG00000240777, ENSG00000159712, RANBP9, ENSG00000233483, ENSG00000240790,
H3C4, ATP6V1F, GCSAML, VSTM1, AL158071.4, PTMS, TMEM191A, DCP1B, WTAPP1, ENSG00000186448, TRG-AS1, ADO, ABT1, ARPC5, LY6G6D, USP53, MGAT5, FCN1, ENSG00000264772, MT-TV, CSRNP3, DUSP15, CUZD1, ENSG00000262519, IL22RA1,
PIP4P1, VARS2, HAS2, PLPP1, KCNIP1-AS1, GPRC5D-AS1, SNORA77B, ENSG00000251604, CARD10, LINC03057, ABHD3, ENSG00000233236, ENSG00000238266, AC074194.1, CCDC85A, MIR4504, ENSG00000215480, FLCN, ENSG00000259827, ENSG00000264876, ENSG00000158169, ANTXR1, PLA2G4E-AS1, HPCA, EPCAM,
TRAM2-AS1, ZNF436, PRRT4, POLR2B, EHHADH, PIK3R1, SLC6A17, ENSG00000267640, H4C5, STUB1-DT, TMEM41A, ENSG00000260910, SGO1P1, SNORD95, ATP2C2, EGFLAM, PKD1, RBM38, EHF, HABP2, METAP2, ENSG00000237877, ENSG00000176933, RWDD2B, PSMD9,
ID3, CBFA2T3, AL031428.1, FANCL, MIR203A, TRGV4, LINC02620, ZNRF1, ENSG00000231397, SLX9, P4HA1, MIR3181, C19orf44, NHLRC4, TRAJ46, PTGES, BCAR3, APLN, ZNF641, AC005342.2, CETN1, FIP1L1, ENSG00000272259, MAP4K5, ENSG00000256206,
ENSG00000233529, HDGFL3, MDFI, DNAJC6, MADD, JOSD1, MITF, ANKRD40, LAMB3, ENSG00000259080, LINC00648, ENSG00000235082, LINC00698, AP001469.3, CDKN1A, H2BC12, SKIC8, AC091564.6, SPINK9, KCMF1, ENSG00000251209, RNU7-54P, RPL26L1-AS1, ADGRD2, SNHG21,
NXNL1, FBXO16, ENSG00000232298, ABCC11, VPS11, TOR2A, SVOPL, AC243829.1, TMEM170A, FANCI, UBE2E2-DT, ZNF19, RNU6-254P, FER1L4, ERG28, TUBB, WWTR1, SLC15A3, DNAJB1, EP300, PXK, ZDHHC24, JKAMP, ENAH, BCL7C,
DSG2, RPL23AP79, GSS, AP3M1, H2BC18, ENSG00000259121, AC092567.1, AL139035.1, AC004943.1, SRF, ENSG00000244642, GPR157, ENSG00000272933, MT-ND6, RN7SL241P, OR7E162P, DEPDC1, AC005618.3, FAM78A, ZNF2, RNU6-836P, IL18, RNA5SP18, LOC124902280, CEP120,
LINC01192, BTNL12P, AC008608.2, ENSG00000280156, AC011500.3, PEX11B, SLC25A15, SRGAP1, ENSG00000199975, RPL23AP52, MKRN2, DDX49, GPER1, ENSG00000237854, BCAS4, ENSG00000249096, HAS3, ENSG00000223768, KLHL35, MXI1, ASTE1, MIR1245B, AC023790.2, HLA-DPA1, SNORD70,
AC093334.1, SUPT3H, CDH24, ENSG00000267245, RND1, ENSG00000258411, UGT3A2, PRR3, KIF14, TMEM182, RTN4R, SORD, SKIDA1, AL390728.5, DCHS1, CHN2, AC135371.1, RBM10, AC012313.9, AACSP1, OTUD6A, RPL23AP74, PTDSS2, RMDN3, METAP1D,
GSDME, OAZ3, USP36, ENSG00000238085, CHTOP, ENSG00000224854, MIR6892, ENSG00000257252, FTOP1, LCEP4, ENSG00000234311, ENSG00000270761, OAF, RN7SL431P, ZKSCAN1, SUCLA2, LIPE, ARHGDIA, OVOL2, COTL1, G2E3-AS1, PHB1, MIR1228, ENSG00000266794, OPRM1,
ENSG00000253290, FEM1A, MAGEH1, HSCB, PSMC3IP, RPS24, C2orf48, AL138812.1, RINL, ENSG00000254120, VEPH1, CBLN3, CLEC1A, LCP2, DEF6, NME7, BCAT1, ZNF786, MOSMO, AL358790.1, NES, ENSG00000255807, SCARNA16, LINC01495, ENSG00000260159,
FKBP8, CIITA, STK38, ENSG00000223650, FARS2, GALNT1, CCDC148, HPX, RPS2P36, GSK3B, NDUFA6, SNORA50C, OBP2A, LRRC49, CNIH4, PEDS1-UBE2V1, AC092681.3, ZFPM1-AS1, METTL2B, ZNF433, NR3C1P1, SPINT2, AC010319.5, ENSG00000270433, ENSG00000272645,
ENSG00000256028, LIMCH1, LTB4R, MAPT, NUCKS1, BCORL1, MIR762, IMPDH1, MCOLN3, FRMD1, ENSG00000235237, DTYMK, SPZ1, PTP4A3, FAM13A, ENSG00000259424, LINC00680, CWC22, ADGRL1, GATAD2B, NINL, CLPSL1, ENSG00000259784, TRBV13, TUT4,
DEFB109D, ENSG00000266954, ENSG00000280744, SMAGP, ENSG00000250644, VPS72, ALDOA, ZSCAN9, PTGES2, INMT, WWC1, ENSG00000260430, TYMS, DYNLT5, CRISPLD2, IPO13, NXPH1, ENSG00000271128, ADORA3, MIR3944, FAM133B, EIF4H, COXFA4L2, DGKG, ACY1,
CKAP2, ENSG00000255552, RDUR, MYMX, CFAP44, STAG3L5P, CD3G, EVI2A, AC013480.1, CGB7, ENSG00000226825, AC092916.1, ENSG00000243730, C4orf46, HES2, VPS37A, HLA-F-AS1, SLC2A1, ENSG00000244753, ZNF407-AS1, AC002456.1, AC090826.2, TMEM44, QPCT, BBOX1,
AC008494.3, CDC16, AC244453.2, GK5, AL050338.1, COLEC12, SAMM50, ENSG00000255581, REST, RIC1, ZDHHC3, YES1, AC025287.3, DHRS4-AS1, SEH1L, NPTX1, HIVEP3, MTRES1P1, HAUS8, TUBAP4, AC009118.2, ENSG00000246263, RBL1, C1D, KLHL5,
SLC9B1, RN7SL774P, CCT5, CENPF, HS3ST1, IMP3, OOEPP2, SIX3-AS1, AC109462.2, MIR1258, PELP1-DT, MRPL13, WDR62, VPS35, GJD2, THOP1, ENSG00000273270, DNAJC30, RPL12P5, LOX, MR1, MICALL2, CNN2, NIPAL2, ASIC4,
ABCC12, ENSG00000263829, SPACA5, YAP1, MICAL2, AP4B1, CERS4, RNF111, AP003068.1, SNHG32, FMN2, MDFIC, ELAPOR1, NEIL2, MCTS2, LAMA5-AS1, MIR889, C12orf42, CNGB1, ENSG00000267583, PDP1, ENSG00000216813, MLLT1, TNFRSF19, TRABD-AS1,
ENSG00000260905, ABHD17A, MECOM, GALK2, TMEM14C, QSOX2, XAB2, ATG16L2, ENSG00000217805, CBLN4, PINLYP, C12orf56, HSH2D, BMAL1, ENSG00000260674, SNORD45C, GOLM2, RPS12P17, FSCN1, NEU1, KIRREL2, ZEB2-AS1, CIZ1, PFKP-DT, SPRING1,
ENSG00000199719, MIR5695, ZNF521, WDR70, AURKA, CTDP1-DT, CFAP61, MME, AC007663.4, CCDC87, ENSG00000238279, SRP68, ZC3HC1, TRANK1, KRTAP4-2, AC008395.1, TXLNA, BRD9P1, IKZF1, C19orf48P, FCHSD1, LIFR-AS1, TOX3, ZNF213-AS1, NSUN4,
ENSG00000246596, ATOH1, PSMD5, SOHLH2, NDUFB5, TUBB8P11, AL359915.1, ENSG00000259664, KRTAP2-4, KIF21A, ENSG00000237643, AP004609.1, ENSG00000274430, RIOK2, NADK2-AS1, ENSG00000281880, LINC01443, RN7SL371P, LCE1B, CYP1B1, RN7SL659P, LOC124904544, LACC1, ENSG00000242337, IGBP1P3,
DAZAP1, AP006287.2, ENSG00000283156, SH3RF2, ENSG00000279204, ZNF264, ENSG00000224311, ENSG00000279605, GRAP2, TRMT61B, AL355001.2, ENSG00000266969, ATG4A, ENSG00000228050, HNF4G, LINC01300, OGFOD3, ENSG00000225864, USF3, THAP7-AS1, PRKAR1A, AC073957.1, CASTOR3P, LINC02375, SLC20A2,
HOXD10, RAB7B, RNA5SP19, ZNF826P, LOC124901582, ENSG00000259775, AC138207.4, RPS18P3, ENSG00000272525, YOD1, ARHGEF10, TTC9C, CBLB, MPP3, ENSG00000258380, AC007686.3, PSMB10, RNVU1-26, ENSG00000260170, SIDT1, PTH2R, ZNF607, ENSG00000250508, SLC38A5, GON4L,
FAM168A, GRID2IP, ARL6IP1, FAUP4, NCOA5LP, TPD52L2, PGRMC2, MRPS26, STAG3L4, COQ10A, KRTDAP, SCUBE1-AS1, MTND1P25, KCNC4-DT, ARHGAP21, HES3, RERE, BCO1, SPIRE1, UPF3A, PGM1, MYPN, CYP4V2, EPC1, MMS19,
TOX4, TUSC1, ENSG00000279824, MAGEB2, AC134682.1, ENSG00000277755, CASP3, TMEM132A, IGHV1-58, CNGA1, HERC6, IER3IP1, ZSCAN20, RANGRF, CANX, ANKRD27, C4orf36, EBI3, CARMIL1, CCDC40, TCFL5, CEP295NL, SNORD42B, LINC01990, LINC01414,
CDX2, Z97653.1, LINC02772, PDCD5, INTU, METTL2A, CT45A1, SP6, LENG8, STT3B, AC116447.1, ARHGEF39, SUCLG2, ORC5, GPRC5A, ZBTB14, ARHGAP5, SIRT1, PHF21A, GDPD1, ZNF282, METTL21AP1, ENSG00000232046, ENSG00000244381, CNTD1,
TUB-AS1, ZNF239, ENSG00000243404, WRAP53, DNAJC19, MIR1284, RNVU1-34, NCKAP1, TBPL2, CHRNA2, ENSG00000224273, MREG, LINC01162, TSC22D4, SYNCRIPP1, RN7SKP50, AP4E1, LINC03235, ENSG00000254363, LOC284798, RNU6-999P, CFAP45, LOC124904669, SNAP25, ENSG00000241353,
KLHL42, ENSG00000201533, ZDHHC17, SGIP1, CD302, VEZF1, TPCN1, ENSG00000244879, RNU6-560P, LINC02983, ENSG00000249520, ABI1, FOLR2, TAF12, EIF4ENIF1, TIGD2, ADIPOR1, VPS45, LRRK2, GLT8D2, NOD1, LOC101929073, MYO5A, RCSD1, C1orf146,
SKOR2, SEMA4G, SCD5, MIR3199-2, NPLOC4, DPP7, RELT, ENSG00000275294, MEGF9, MIR137HG, LHPP, PURB, RNU2-39P, USP14, RABAC1, AC110011.1, AL139807.1, MUL1, ATPSCKMT, YJU2B, ENSG00000145979, HAP1, LOC124903031, SYNM, ENSG00000259475,
LOC105372430, MIR1293, ATF7IP2, BATF3, ENSG00000232229, KCNIP4, SLC38A6, THRB, EBPL, DHX34, ENSG00000235084, AP001464.1, ELAVL1, GPS2P2, NIPBL, ZNF473-AS1, AC004830.2, AKT3, ENSG00000235339, NCS1, STK4-DT, KIAA1586, SLC10A5P1, CCN1, ENSG00000225851,
ENSG00000279093, SLC12A4, PAQR9, CYP51A1-AS1, MIR3613, ZNF516-AS1, ENSG00000269145, CDH23, ENSG00000278822, ALDOC, FIGNL2, TMEM209, TSSK6, ENSG00000258900, GPX3, ENSG00000278952, KRTAP19-7, PLXDC2, CDH16, AC051619.7, PRDM16-DT, SQLE-DT, PNKD, AASDH, AL139384.2,
C7orf33, MIR885, ENSG00000247317, ENSG00000283143, APH1B, PKD2L2, LTV1, SPECC1L, IGLV3-22, RNU4-40P, AMN1, SETMAR, MRPS34, LINC02955, ZNRF3, LAMC3, ATP5PB, IFFO2, AC003982.1, CEP68, TSHR, FGD5, TMSB15A, CLTC, ANKRD13D,
ADAMTSL2, ENSG00000253374, GNL2, ICAM2, GLTC1, AC062004.1, ENSG00000257520, WDR19, CP, DXO, BTBD9, ZBTB17, ABI3BP, MVD, IKBIP, RPUSD4, TGFBR2, CDC23, RIBC2, POMT2, EEF1A1, TSTD2, HMGA2, SDE2, PROSER1,
RNF24, ZNF362, LOC102723324, ENSG00000243347, IL4I1, C9orf152, ENSG00000275559, EPN1, IMMP2L, ENSG00000228265, RPGRIP1L, AC005786.2, POLG, ENSG00000282728, AL513320.1, HPCAL4, LOC101927993, CCDC170, ENSG00000249738, NPHP4, TFAP2E, MIR3131, H2AC25, TOM1, GLIS1,
ARAP1, FBRSL1, ZMAT2, TRAJ27, IER5L, RPL21P12, IQCB1, CFAP418-AS1, IP6K1, AL589935.1, FOXN4, FKBP1A, ZEB1, GAS5, RNU6ATAC9P, PPP1R10, GAR1-DT, GPR6, KLC2, BORCS5, PCNX1, RPS20P23, NMU, MIB1, RCE1,
ENSG00000257624, TUBGCP2, MRM2, BAX, SNX11, ENSG00000280369, ANKRD42, LRRC56, ZNF37BP, AC121338.2, UBE2Q2P2, MST1, ENSG00000249189, ENSG00000251435, LOC102723786, ZNF396, RNU6-339P, ENSG00000224825, CISTR, CDKN2A, LINC01664, PIM3, ULBP1, NOLC1, LINC00862,
TRIM9, TSPOAP1, PRNP, NOL12, C2CD4D, RPL27AP5, APOL4, AC012317.1, SNRNP200, PALS2, RTEL1-TNFRSF6B, FIZ1, ENSG00000245694, ENSG00000237879, MAP2K5-DT, SPRED3, AC092431.1, CEP170B, YRDCP3, CC2D2A, ATRN, MAP2K6, AL445490.1, AC022395.1, GLCE,
TP53I13, ATP6V0C, SLC35D4, CORO7, CCND3, FOXH1, FOXD3-AS1, HOXA2, B3GAT2, GSK3A, TRAPPC13, MIR3151, AC006058.3, KIFBP, RN7SL160P, AGAP1, PPIL6, DOK4, MRPS9-AS1, MOCS2, AL592146.1, DYRK2, GRM5, IMPDH1P10, TSR1,
SLC25A4, ENSG00000257476, ENSG00000259304, SPDYA, ENSG00000197182, TAF1, LINC02709, PPP4C, UBE2N, PPP2R5C, ADGRA3P1, CALM1, UBE2D4, BMP2, TMEM86A, SMG9, LMNA, DPY19L2P2, NKAPP1, CHKA, SSPOP, MANBAL, RNASEL, ENSG00000255642, RAB12,
MRGPRX4, ENSG00000234692, ENSG00000272916, CCDC167, ACADM, MIR124-2HG, CPT1C, SNHG1, EGR2, ADAMTSL1, ENSG00000278020, ENSG00000255292, RPL26P28, SEPTIN11, SRPK1, ENSG00000232917, ENSG00000234177, AL079304.1, USP3-AS1, WDR6, IGLV9-49, HAAO, LOC101927702, NGLY1, P2RY8,
TXNDC16, ENSG00000224466, ENSG00000227790, SENP8, TMEM106B, SNORA62, DIS3L, AC005726.3, ALPL, MS4A1, TRMT44, NAXE, RN7SL18P, ZNF749, RN7SKP204, SLC35B2, LIF-AS2, C7, KY, ADCY4, ENSG00000205534, CIDECP1, ELMOD1, AC008635.1, SLC49A3,
U3, SMG5, CD63-AS1, AKR1B1P1, CATSPER2P1, TMEM53, ENSG00000231881, PCDH18, PCDHGA7, TMEM231, ENSG00000279692, ASTN2, DDX39B-AS1, CD53, NUAK2, LRRK1, PHF5A, LRPAP1, RPL3, PRUNE2, DENND6A, ENSG00000267775, PGM3, MTND6P24, OASL2P,
OR1J2, RECQL, MIR7849, RN7SL87P, DEMA1, NDST3, NOL8, FABP1, NPFFR2, DCTN4, ENSG00000238290, MBTD1, ADK, SETDB1, PRPF19, ENSG00000251396, COASY, LOC107986277, DCAF1, RTCB, CCNP, ENSG00000255439, POP1, PYGL, ATF1,
SGSM2, LHCGR, RPL7AP30, ENSG00000259372, ZNF704, ENSG00000253477, AL031848.2, AC027243.2, MKRN3, HOOK3, ENSG00000229140, ENSG00000256356, ZNF367, PPP1CB, LUC7L2, LINC03100, ENSG00000205464, ENSG00000257924, ENSG00000269037, LINC02112, ZFAND2A-DT, CCRL2, FLNC, AF111167.1, RNU7-27P,
RNA5SP211, USP46-DT, ENSG00000227438, PEDS1, FTL, CABP1, GOLGA3, SLC4A10, FZD6, LYSMD4, PRDM11, AP001775.2, GMPPA, ETNPPL, SEPTIN7P1, VPS51, ENSG00000236121, ENSG00000202360, HAPLN1, SCARNA20, ENSG00000250049, TIGD3, PSRC1, C10orf67, TXNIP,
ESCO1, COX8A, ENSG00000237438, UBE2F-SCLY, DIRC3, DSC3, AF067845.5, ENSG00000279865, RAB2A, DDX39B, ANKLE2, INPP1, NDUFB6, AC134043.2, ZIM2-AS1, C1orf159, IFT74-AS1, RNU1-108P, RNF40, ENSG00000234695, HOXC13-AS, USP30, MYH9, MSC-AS1, SNAP91,
PITPNB, NCOR2, TOGARAM1, CEP55, MYD88, UBE2J1, DSG1, ITGB1-DT, LINC00424, ZBTB21, MPC1, ARCN1, ENSG00000231304, ENSG00000275348, RPL6P28, AC243585.1, ENSG00000260806, ENSG00000267280, AP000692.2, ENSG00000259354, QRFP, LRRIQ3, DPP9, CMPK1, MBLAC1,
PLEKHH3, AC009336.2, ENSG00000229931, HNRNPM, PRKAB1, SMIM20, RPL26P8, RNPEP, MIR154, ENSG00000279619, ENSG00000264914, ECT2, ZNF271P, ENSG00000180385, SUGT1P1, ENSG00000261071, ENSG00000270177, AOC1, ZNF747-DT, MRPL32, AC015795.1, FBXL17, ENSG00000280443, REEP3, GRIP1,
PPP1R15B, SMPD2, RPL27P11, AC022007.1, THUMPD1, MCMBP, AC009159.1, ENSG00000226032, ENSG00000259409, ENSG00000262651, SELENOW, CYB5R1, C2orf92, CYP2J2, M6PR, AC005618.1, RAD1, ENSG00000237456, NPRL2, AL133520.1, ENSG00000258790, LINC01780, H2AC4, PCMT1, SCN1B,
LOC124902453, PPP1R13B-DT, WWC2-AS2, ENSG00000233713, AC114939.1, TRIM52, PLEKHH2, CLN3, DPP10, ENSG00000266397, CCDC183, G3BP2, ZNF107, MTG2, CSTF2T, AC103858.2, RELA, AL928921.1, PTPRT, TUBA1A, WWP1, ENSG00000249406, BLNK, LCA5L, ZNF318,
ASXL1, ALG1L9P, PRR18, PLAG1, DDHD1-DT, AC145285.3, ENSG00000277782, ACTL8, WDR55, ABCC5, ENSG00000236200, EHBP1, ENSG00000283057, U47924.2, TUBB3, ENSG00000280238, ACSL4, ENSG00000271779, RHEB, GLUD1P2, RNA5SP92, HSD17B1, AC068675.1, PCDH12, NTAN1P2,
ARHGDIG, EPHA7, TRAPPC2L, GABRB3, RNU6-1305P, ATOSA, KCNN4, SYNRG, ZNHIT1, LINC01091, ZNF136, TRPM4, ENSG00000166848, OR7E1P, ENSG00000225302, EIF2S3B, COL1A1, PRKG1, XIAP, RAB40C, INTS6L-AS1, ENSG00000182912, NMT2, PRELID2, PBX1,
AL138885.2, SNX5, ZFHX4, AF129075.2, OTUD3, BIRC6, PSTK, ENSG00000233712, TMPRSS12, MDP1, KLC1, AC003043.1, MYO5B, AL157888.1, TRIT1, H1-0, MED9, AC074257.1, ABCF3, PSMG2, ENSG00000227508, KDM6B, EID3, KRT78, AC005332.1,
AC244517.11, MIR4663, TLX2, MPP7, ISYNA1, LOC105375781, AC010336.2, TPRXL, MS4A13, DLGAP3, PLK2, ZBTB22, ENSG00000229334, FBN3, E2F7, ENSG00000237753, MIR202HG, PTGFRN, NOS2, AP000692.1, PRODHLP, FCSK, FAM161B, ENSG00000277406, ENSG00000213536,
NR1D1, BCYRN1, AC100836.1, ENSG00000233723, SPMIP6, CCT4, OR6K1P, PTPN6, ENSG00000158747, EWSAT1, RNU7-161P, TDRG1, SRP54, ENSG00000257065, ST3GAL4, LOC105374655, AC009093.4, PLEKHM2, PRDM6, KCNK12, LINC02846, TMEM117, VSTM5, MC3R, DNHD1,
HACD2, OXTR, ENSG00000269388, RING1, SAP130, MIA2-AS1, MUC12, ENSG00000263627, ENSG00000261595, ENSG00000267905, IGHVIII-25-1, ZNF516-DT, DNAJB13, ENSG00000214695, MED20, LOC100289230, LGALS3, SH3PXD2A, IKBKB-DT, SMAD4, RPL14P1, KRT18P31, ENSG00000270344, DNAJB5-DT, MIR6124,
SLC12A8, SERINC5, TMBIM7P, MT-TL1, CYP1D1P, CNTN5, NUDT5, C12orf60, C1orf52, ENSG00000120341, ENSG00000172014, LINC01121, LINC02251, COG7, TMEM260, ZNF687-AS1, ELOA-AS1, UBE2E3, TENT5A, AL513122.2, H3P41, MRPL58, AC018521.2, MDGA1, RPS27AP4,
SFMBT2, ANKMY1, BLOC1S5-TXNDC5, FBXO25, LINC00327, ENSG00000227160, SMIM36, DNASE1, ZNF426, AMOTL2, LNP1, ENSG00000223657, ODAD3, LAGE3, DDR2, AL049871.1, ENSG00000256646, ANKRD17-DT, MTA3, ENSG00000235945, CLDN5, AC004825.2, FAH, FAM81A, AP000769.2,
BSG, SFRP2, AMOTL1, RPL21P56, KDELR2, AL354919.1, CT70, AL359962.1, MIR4754, MRPL22, OSER1-DT, LOC100288637, BEST1, RAB28, ZNF92, HNRNPH3, FGF10-AS1, AL157831.2, NDUFA2, AC005726.5, SKIC3, GCK, LIMD2, AC018755.1, LAMP1,
ENSG00000226840, METRN, FAM153A, RPL13AP25, HSPA5-DT, DCAF8, Metazoa_SRP, PPIAP46, ZNF334, INO80C, ZBTB47, GEMIN2, LYRM9, NOL4, PIGN, ACOX3, C9orf72, AL162511.1, MLLT6, ENSG00000249372, ENSG00000234800, ENSG00000260475, ZNF771, LINC01376, MORN2,
AC007029.1, VAC14, SYNPO, ABL1, CS, SRCAP, NCAM2, HYLS1, AC026202.2, POMZP3, GPNMB, PDZRN3, ENSG00000273750, AC004233.2, SYNGR4, SPG11, IL1RAP, RPL15, LARGE2, CIRBP, AL669970.2, NTNG1, EMG1, KIAA1549L, SLC45A3,
ENSG00000279962, ENSG00000235645, MSL1, IL7R, LYPLA1, KAT8, DCAKD, LOC101928087, SPINT1, ENPP3, STXBP1, AL121890.2, SST, CD164, LINC01124, CLIC4, ENSG00000230641, CSNK1E, ENSG00000279086, ADAMTS12, MFF, SP5, VPS54, MSI2-AS1, ERO1B,
UCHL5, TMEM51, SLC9A8, C11orf24, SNAPC3, ENSG00000273084, ENSG00000254979, XG, SEPTIN9-DT, RTN4RL1, RNVU1-14, EIF2S3, TRIM3, ENSG00000224032, LOC124901355, NT5C1A, WDR93, LOC124905119, SPRR5, YBX1, CEP128, SENP5, ID1, KLF4, FOXRED1,
TLL1, IRS2, ENSG00000263551, EWSR1P2, PIH1D1, VWA8-AS1, ADSL, TEDC2, RPL24, NR1H2, PRDM10, C18orf32, ENSG00000253102, OR7E110P, CCZ1B, PLCXD2, USP40, GTF2H1, SNORD59A, CYSTM1, MAN1B1, ENSG00000273908, ENSG00000235656, DNM1L, DDX52,
WDR87, BHLHE41, MYO19, OGA, SNORD104, TMEM35B, ENSG00000254483, PI4K2B, HNRNPA1, ENSG00000241695, STON1, HOMEZ, IFNGR1, LOC284788, ENSG00000225293, CYP2U1, AC102945.1, SYPL1P2, CAGE1, BIN2, AGAP3, AC008525.2, CCDC181, FAM91A1, DNMT3B,
TRMT112P2, ENSG00000274150, MTMR4, ENSG00000259826, PHF12, SLC16A13, MRGPRX1, AL355075.4, ANO8, DUSP19, ZFP1, MAD2L1, ENSG00000269859, LOC100422528, RNU6-662P, AL162497.1, AL596202.1, SEC22B, BICRA-AS2, ACP7, GLE1, ZNF441, ENSG00000258690, KLHL22, RPL7

Factor: RNF2 (ring finger protein 2)
